GO term: type 2 vasoactive intestinal polypeptide receptor binding
Species: Bos taurus
Database: Gene Ontology annotations
Description: Binding to a type 2 vasoactive intestinal polypeptide receptor.
Identifier: GO:0031892
Synonyms: type 3 PACAP receptor binding
Parent terms: is a vasoactive intestinal polypeptide receptor binding
Aspect: molecular function
Evidence codes: IEA electronic annotation; ISS sequence or structural similarity

Genes annotated directly (2):
- ADCYAP1 (adenylate cyclase activating polypeptide 1): enables, ISS
- VIP (vasoactive intestinal peptide): enables, IEA
